HAND2 (heart and neural crest derivatives expressed 2)
Homo sapiens, ChEA3 tissue library, upper GI

Content: genes co-expressed with the factor in samples of this tissue

Co-expressed genes (300):
SCG2 GAP43 RTN1 MAP1B STMN2 UCHL1 ANK2 INA MAPT GNAO1 SYNGR3 ELAVL3 RAB6B DPYSL3 RUNDC3B CRABP1 APLP1 ATP1A3 L1CAM BEX2 BEX1 FIMP1 TUBB2B RET TBX3
DCX TUBA1A STMN1 TUBB2A NKAIN1 NNAT CALM2 ATP6V1G2 MAP2 PCSK1N NEFL SNAP91 SYT4 DPYSL5 MLLT11 CLASP2 ELAVL4 VIP PRPH TMEM59L CRMP1 BAALC NDRG4 CPLX2 NSG1
NPY FNBP1L SCN8A NOL4L HOXD3 NCAM1 TUBB3 ATCAY STMN4 HOXD4 CALM1 PGM2L1 PIRT ALK BEX4 SGIP1 SCG3 BTBD8 MARCKSL1 KIF3A DPYSL2 NCAM2 SYT1 PHOX2B CELF4
SEZ6L DLGAP2 GNG3 CADM1 CORO2B NCOA7 CXXC4 SYT11 LRRN3 ETV1 LIX1 ARPP21 DNAJC6 AMER2 APBA1 LRRTM2 NICOL1 MAP6 ST8SIA2 SCN9A CELF3 CHRNA3 DLX5 TMEM179 CADM2
UNC79 ENO2 TMOD2 SCN2A RIMBP2 SYBU JPH4 CHRNA7 RNASEK-C17orf49 PCDHA13 SHISA4 SORCS1 GPRIN1 DYNC1I2 CHL1 NOS1 MYT1 TCEAL2 SNAP25 MYEF2 MAPRE2 OLFM1 DLX2 KIF1A CHGB
MAP1LC3A PCLO FBP1 DIRAS2 DLL3 SYN1 CAMTA1 CD200 SARAF DPF3 TAGLN3 KATNAL1 RUFY3 MAPK8IP1 KIF3C PTPRR PPP1R1A MYT1L ATP5F1E CHODL JAKMIP2 SLC5A7 C14orf132 SCN3A SCG5
KLHDC8A GNG2 RBM24 OLFM2 PAFAH1B3 MOAP1 CDK5R1 SYT7 CELF5 PPP2R2B UNC5D TMEM121B VSTM2L CNTNAP4 CACNB3 CEND1 GRK3 TMEM255A DLG2 ABCA3 CCDC184 GARIN6 KCNQ5 DDX25 STXBP1
DRC5 DUSP26 HS6ST3 RAB9B TCAF1 GPR27 VAMP2 GAL PTGER3 STX7 BRSK1 RNF157 CUX2 CLCN4 MAP7D2 NRXN1 MAB21L1 DNAJC12 ARHGDIG CCDC112 PAK5 NELL2 ZNF704 MEIS3 TRIM67
PKIA GET1 PLPP4 CCNI ACHE ZDHHC8BP ERC2 COL25A1 SCN3B ATL1 NOL4 KLF2P2 KIF21A DCTN2 MTMR6 APBB1 JAKMIP1 PHOX2A MSANTD3-TMEFF1 TMSB10 JPT1 ZCCHC12 SLC30A10 GPR22 BRSK2
CNTNAP2 TMEM108 LTK CTNNA2 RTN4 CBLN2 CDH2 PLPPR5 KIF5A PTPN20 RAB3C EIF1B SCAMP5 GNG8 DNER MIF ASB12 CAP2 RPSAP40 SOX4 RTN3 TMEM196 RPH3A CCDC82 NETO1
SKP1 SLC23A1 RAB3B PRDX2 FAIM2 APC2 DCTN6 ETFB IGLON5 HRH3 TAPT1 NPY2R PDLIM5 SORCS3 MYO5A CNR1 TMEFF2 PCBP3 PRCD NEFM ECEL1P2 GRIA2 FXYD7 ST3GAL6 SRP14
TMEM178B PRLHR FBLL1 CTTNBP2 IQSEC3 NDUFA5 NAP1L5 BICD1 LSAMP SEPTIN6 ZNF428 SLC6A15 AKAP6 CPEB3 NWD2 ELOB XPR1 BEX3 SSBP3 NGB OR5AO1P ZNF536 RBMS3 ASPHD1 PLPPR2
